Organism: Rattus norvegicus
Source: Gene Ontology annotations
Aspect: biological process
Evidence codes: IEA electronic annotation; ISO sequence orthology; ISS sequence or structural similarity

Genes annotated directly (8):
- Krt14 (keratin 14): involved in, ISS; ISO
- Med1 (mediator complex subunit 1): involved in, ISS; IEA; ISO
- Mir125b1 (microRNA 125b-1): acts upstream of, ISO
- Mir125b2 (microRNA 125b-2): acts upstream of, ISO
- Nme2 (NME/NM23 nucleoside diphosphate kinase 2): involved in, ISS; ISO
- Notch1 (notch receptor 1): acts upstream of or within, ISO
- Ovol2 (ovo-like zinc finger 2): acts upstream of or within, ISO
- Prkch (protein kinase C, eta): involved in, ISS; IEA; ISO

Genes annotated directly: involved in, IEA; ISO (6):
Macroh2a1, Cops3, Numa1, Pkp1, Dsp, Dsg1

Genes annotated directly: involved in, ISO (10):
Ncoa3, Foxc1, Trim16, Macroh2a2, Sfn, Etv4, Cyp27b1, Vdr, Alox15b, Sprr5

GO term: positive regulation of keratinocyte differentiation
Any process that activates or increases the frequency, rate or extent of keratinocyte differentiation.
Identifier: GO:0045618
Synonyms: up regulation of keratinocyte differentiation; up-regulation of keratinocyte differentiation; upregulation of keratinocyte differentiation
Parent terms: is a positive regulation of epidermal cell differentiation; is a regulation of keratinocyte differentiation; is a positive regulation of multicellular organismal process
Regulates: positively regulates keratinocyte differentiation
